Compounds and their targets, Probes & Drugs
Organism: Homo sapiens

IDH889: IDH1 (biochemical pActivity 7.42; cellular pActivity 7.7)
Mutant IDH1 inhibitor: IDH1 (biochemical pActivity 7.44; cellular pActivity 6.22)
Mutant IDH1-IN-2: IDH1 (biochemical pActivity 7.78; cellular pActivity 6.78)
AG-120: IDH1 (biochemical pActivity 7.9)
AG-120 (racemic): IDH1 (biochemical pActivity 8.1)
PD129479: IDH1 (cellular pActivity 6.1)
AGI-026: IDH1 (cellular pActivity 7.11); IDH2 (cellular pActivity 7.72)
Mutant IDH1-IN-1: IDH1 (cellular pActivity 7.75)
PD168016: IDH1 (covalent)
PD168018: IDH1 (covalent)
PD168008: IDH1 (covalent; biochemical pActivity 5.1)
PD168020: IDH1 (covalent; biochemical pActivity 5.82)
PD168014: IDH1 (covalent; biochemical pActivity 7.09)
safusidenib: IDH1 (inhibitor; biochemical pActivity 6.89; cellular pActivity 8.02; drug target)
AGI-5198: IDH1 (inhibitor; biochemical pActivity 6.8; cellular pActivity 6.7)
IDH305: IDH1 (inhibitor; biochemical pActivity 7.14; cellular pActivity 6.5; drug target)
CRELOSIDENIB: IDH1 (inhibitor; biochemical pActivity 7.59); IDH2 (inhibitor; biochemical pActivity 6.05)
BAY-1436032: IDH1 (inhibitor; biochemical pActivity 7.82; cellular pActivity 6.16; drug target)
IHMT-IDH1-053: IDH1 (inhibitor; biochemical pActivity 7.88; cellular pActivity 7.55)
GSK864: IDH1 (inhibitor; biochemical pActivity 7.94; cellular pActivity 5.57)
PD168006: IDH1 (inhibitor; covalent; biochemical pActivity 6.39)
PD168022: IDH1 (inhibitor; covalent; biochemical pActivity 6.68)
IDH1 Inhibitor 2: IDH1 (inhibitor; covalent; biochemical pActivity 6.96)
PD168012: IDH1 (inhibitor; covalent; biochemical pActivity 7.39)
Olutasidenib: IDH2 (biochemical pActivity 4.56); IDH1 (inhibitor; biochemical pActivity 6.5; cellular pActivity 7.54; drug target)
ivosidenib: IDH2 (biochemical pActivity 5.14); ABCB11 (biochemical pActivity 4.1); IDH1 (inhibitor; biochemical pActivity 7.72; cellular pActivity 6.38; drug target)
IDH-305: IDH2 (biochemical pActivity 5.21; cellular pActivity 5.21); IDH1 (biochemical pActivity 7.58; cellular pActivity 7.62)
GSK321: IDH2 (biochemical pActivity 5.87); IDH1 (biochemical pActivity 8.34; cellular pActivity 8.05)
IDH2R140Q-IN-2: IDH2 (biochemical pActivity 7.12; cellular pActivity 8.0)
AGI-6780: IDH2 (inhibitor; biochemical pActivity 6.72; cellular pActivity 7.96)
PD006912: IDI (inhibitor; covalent)
PD060029: IDI (inhibitor; covalent)
PD193227: IDI (inhibitor; covalent)
INDAZOLE: IDO1 (biochemical pActivity 4.09); HSP90AA1 (biochemical pActivity 5.28)
PD243332: IDO1 (biochemical pActivity 4.1; cellular pActivity 4.16)
PD119400: IDO1 (biochemical pActivity 4.22; cellular pActivity 4.61); METAP2 (biochemical pActivity 7.16)
PD242497: IDO1 (biochemical pActivity 4.26)
PD188251: IDO1 (biochemical pActivity 4.28; cellular pActivity 5.0)
PD218516: IDO1 (biochemical pActivity 4.3); AMPC (biochemical pActivity 6.25)
PD180132: IDO1 (biochemical pActivity 4.3; cellular pActivity 5.16)
